362-05-0 CTD 00000041
Homo sapiens, Enrichr library DSigDB

Set type: genes related to a drug: targets, kinase assay hits, perturbation signatures and literature links
Resource: http://tanlab.ucdenver.edu/DSigDB/DSigDBv1.0/

Genes (38):
CYP1A2, CCND1, MPI, ESR1, PLK1, SHBG, COMT, GAA, UGT1A3, CYP3A4, GSTO1, RGS12, CYP1B1, GMNN, DLD, PTGS2, PRMT1, CYP1A1, TDP1, SULT1E1, EHMT2, MT-ATP6, ESR2, GLS, KDM4A,
SULT1A1, UGT1A1, MT-CO3, FOXO1, RBBP9, UGT1A10, UGT1A8, CFTR, UGT1A7, GNAI1, SULT1A3, MYC, SENP8
